Organism: Homo sapiens
Source: Probes & Drugs

Targets (14):
- AURKA (aurora kinase A): inhibitor; biochemical pActivity 6.35
- AURKB (aurora kinase B): inhibitor; biochemical pActivity 6.57
- EPHB6 (EPH receptor B6): inhibitor; biochemical pActivity 6.38
- FER (FER tyrosine kinase): inhibitor; biochemical pActivity 5.99
- FES (FES proto-oncogene, tyrosine kinase): inhibitor; biochemical pActivity 5.85
- FLT3 (fms related receptor tyrosine kinase 3): inhibitor; biochemical pActivity 8.52
- FLT4 (fms related receptor tyrosine kinase 4): inhibitor; biochemical pActivity 7.5
- IRAK3 (interleukin 1 receptor associated kinase 3): inhibitor; biochemical pActivity 6.04
- KDR (kinase insert domain receptor): biochemical pActivity 7.19
- MET (MET proto-oncogene, receptor tyrosine kinase): inhibitor; biochemical pActivity 6.11
- MST1R (macrophage stimulating 1 receptor): inhibitor; biochemical pActivity 5.96
- PDGFRB (platelet derived growth factor receptor beta): inhibitor; biochemical pActivity 6.01
- PLK4 (polo like kinase 4): inhibitor; biochemical pActivity 6.65
- TNK1 (tyrosine kinase non receptor 1): inhibitor; biochemical pActivity 6.87

Compound: GW809897X
